Gene set: Forced expiratory volume in 1-second 3063 raw
Species: Homo sapiens
Database: Enrichr library UK Biobank GWAS v1
Set type: genes mapped to variants associated with a trait
Resource: https://www.ukbiobank.ac.uk/tag/gwas/

Genes (446):
ABLIM3, ABT1, ACAN, ADAM19, ADAMTS10, ADAMTS17, ADAMTS19, ADAMTSL3, ADCY3, ADCY5, AFAP1, AFAP1L1, AFF3, AFG1L, AGAP5, AGXT, AHI1, AHNAK, AIF1, AIMP1, ALX1, ANAPC10, ANAPC4, ANKFN1, ANXA2R,
AOC1, AP3B1, APOE, APPL1, AR, ARHGEF17, ARID2, ARID4B, ARL17B, ARMC2, ARMS2, ARPC2, ARRDC5, ASIP, ASPSCR1, ASTN2, ASXL1, ATAD2B, ATF6B, ATP13A2, AXIN2, BAG3, BAMBI, BBS1, BCKDHB,
BFAR, BLTP3A, BMP2, BNC2, BNIP5, BOK, BRD4, BSN, BTBD1, BTN2A1, C12orf76, C1QL1, C3orf38, CAPRIN2, CBFA2T2, CCDC171, CCDC69, CCDC91, CCND1, CCND2, CCNT2, CD34, CDC123, CDK12, CDK6,
CDKN1B, CELF4, CENPW, CEP120, CEP95, CERS6, CHCHD7, CHD1, CHRM3, CHRNA4, CHSY1, CIAO3, CITED2, CLDN23, CMIP, CNNM2, COL5A2, COPG1, CPE, CRHR1, CSE1L, CTAGE1, CTSB, CXCR4, CXorf66,
CYP1A1, CYP26A1, DACH1, DCBLD2, DCC, DDIT4, DEDD2, DENND2D, DEPDC7, DGKG, DHODH, DIS3L2, DLC1, DLEU7, DLG1, DNAJC27, DNASE1, DNM3, DOK7, DRG1, DSE, DST, DTNB, EBF1, EFEMP1,
EGR2, EIF4E3, ELAVL2, ELF2, ELN, EML4, ENPP2, ENSA, EPB41L2, ESR1, EYA2, F2, FAF1, FANCE, FANCL, FBLN2, FBXO33, FCSK, FER, FGF10, FOS, FOXP1, GADD45G, GAGE1, GALNT12,
GAREM1, GATA5, GDF5, GHSR, GLIS3, GNL2, GNS, GPC3, GPC5, GSDMC, GTF2H5, H1-10, H2AC12, H2BC11, H2BC13, HAND2, HAS3, HCG27, HDAC9, HHIP, HLA-A, HLA-DQA1, HLA-DRB1, HLA-E, HLA-G,
HLX, HMCES, HMGA1, HMGA2, HMGN2, HOMER2, HORMAD2, HRH4, HTR4, HTRA1, HTT, HYKK, ID4, IFT46, IGF1R, IGF2, IGF2BP2, IGF2BP3, IL34, ILF3, INPP4B, INPP5B, IRS1, ITGA2, ITIH6,
ITM2A, KANSL1, KBTBD2, KCNQ1, KCNS3, KDM2A, KDM4B, KIAA1614, KLF11, L3MBTL3, LAMA2, LAMB2, LCORL, LCT, LEKR1, LIMK2, LIN28B, LOXL1, LPAR4, LRFN5, LRMDA, LRP5, LRRC37B, MAB21L4, MAD1L1,
MAML3, MAP2K4, MAP3K1, MAP3K3, MAP4, MAX, MDM4, MECOM, MED13L, MEF2C, MICAL1, MICAL3, MLF1, MLLT6, MLXIPL, MMS22L, MN1, MPPED2, MRPS33, MRTFB, MSRA, MSRB3, MTCH2, MTCL1, MUC22,
MXD3, MYRFL, NCOA6, NDUFS4, NEGR1, NEIL1, NF2, NFATC4, NFE2L2, NMBR, NOA1, NOTUM, NPNT, NPR3, NR4A2, NSD1, NSF, NT5C1B, NTM, NXF2B, NXF5, NYNRIN, OR14J1, OR2W1, OTUD7B,
OTX2, PABIR2, PACS1, PCBP1, PCDHA8, PCGF5, PCLO, PCSK5, PDE3A, PDE7B, PFKFB4, PIEZO1, PIGU, PITX1, PLAG1, POLG2, POU6F2, PPARD, PPARGC1B, PPIL6, PPM1A, PRDM11, PRICKLE2, PRKCA, PRKG2,
PRL, PRSS23, PSMC3, PTCH1, PTHLH, PTPDC1, QSOX2, R3HDM1, RAB3IL1, RAD51B, RALGPS2, RALY, RAP1GAP, RARB, RBBP7, RBFOX3, RBMS1, RFT1, RFX6, RIN3, RNF122, RNF32-DT, ROR2, RPUSD4, RREB1,
RSPO3, RSRC1, RTL1, RUNX1, RYBP, SALL3, SATB2, SCAI, SCAND3, SCGN, SCN4A, SEC24C, SERPINA1, SERPINF1, SH3GL3, SH3PXD2A, SH3RF1, SHOX2, SKI, SLAIN1, SLC14A2, SLC17A4, SLC1A7, SLC25A21-AS1, SLC30A10,
SLC38A2, SLC7A1, SLF2, SLMAP, SLX4IP, SMARCA2, SMC2, SNU13, SNX2, SOCS2, SOCS5, SPATA33, SPON2, SPRY1, SPSB1, SPTBN2, SRF, SRPX, ST3GAL1, STAU1, STC2, STN1, STOML1, STX1B, SUCLG2,
SULF1, SUN1, SUOX, SURF4, SURF6, SUZ12, SYT13, SYT17, TASL, TBX5, TCF19, TCF4, TENM4, TET1, TET2, TGFB2, THADA, THBS2, THSD4, TLE1, TMED7, TMEM38B, TMEM87B, TMTC2, TNKS,
TNS1, TNXB, TP53, TRA2A, TRIM13, TRIM27, TRIM46, TRIM63, TRIM71, TRIM77, TSPAN9, TTC39A, TWIST2, UPF3A, UQCC2, VGLL2, VMAC, VPS45, VRTN, VTA1, WNT3, WNT4, WNT7A, WWOX, WWP2,
XIAP, XKR6, XRN2, ZBTB38, ZC3H12B, ZFAT, ZFP1, ZGPAT, ZHX2, ZKSCAN8, ZMIZ1, ZNF184, ZNF219, ZNF367, ZNF462, ZNF628, ZNF678, ZSCAN2, ZSCAN21, ZSCAN31, ZZZ3
